# Golgi ribbon formation

Organism: Rattus norvegicus
Source: Gene Ontology annotations
Aspect: biological process
Evidence codes: IBA biological aspect of ancestor; IEA electronic annotation; ISO sequence orthology; ISS sequence or structural similarity

The formation of a continuous ribbon of interconnected Golgi stacks of flat cisternae.

Genes annotated directly (11):
- Fhdc1 (FH2 domain containing 1): involved in, IEA; ISO
- Gcc2 (GRIP and coiled-coil domain containing 2): involved in, ISS; ISO
- Golga2 (golgin A2): involved in, ISS; ISO
- Golph3 (golgi phosphoprotein 3): involved in, ISO
- Gorasp1 (golgi reassembly stacking protein 1): involved in, ISO
- Myo18a (myosin XVIIIa): involved in, ISO
- Optn (optineurin): involved in, ISS; IBA; ISO
- Prmt5 (protein arginine methyltransferase 5): involved in, IEA; ISO
- Tmed5 (transmembrane p24 trafficking protein 5): involved in, ISS; IBA; ISO
- Trip11 (thyroid hormone receptor interactor 11): involved in, IEA; ISO
- Vamp4 (vesicle-associated membrane protein 4): involved in, IEA

Identifier: GO:0090161
Parent terms: is a Golgi organization
Child terms with annotated genes: asymmetric Golgi ribbon formation (2)
